lipoate-protein ligase activity
Dictyostelium discoideum, Gene Ontology annotations

Catalysis of the lipoylation of a protein in two steps: ATP + (R)-lipoate + a [lipoyl-carrier protein]-L-lysine = a [lipoyl-carrier protein]-N6-(lipoyl)lysine + AMP + diphosphate (overall reaction): (1) ATP + (R)-lipoate = lipoyl-AMP + diphosphate; (2) lipoyl-AMP + a [lipoyl-carrier protein]-L-lysine = a [lipoyl-carrier protein]-N6-(lipoyl)lysine + AMP.

Identifier: GO:0016979
Parent terms: is a acid-ammonia (or amide) ligase activity; is a catalytic activity, acting on a protein
Aspect: molecular function
Evidence codes: IEA electronic annotation

Genes annotated directly (1):
- DDB_G0287107 (hypothetical protein): enables, IEA
